modification of postsynaptic actin cytoskeleton
Homo sapiens, miEAA, miRPathDB GO Biological process mature

microRNAs (6):
- hsa-miR-182-5p
- hsa-miR-200a-3p
- hsa-miR-200b-3p
- hsa-miR-31-5p
- hsa-miR-320c
- hsa-miR-6881-5p
